interphase entry defective early emb
Caenorhabditis elegans, WormBase phenotype annotations

Embryos do not enter or take longer to enter first interphase compared to control.

Identifier: WBPhenotype:0001043
Parent terms: is a cell cycle variant; is a early embryonic lethal

Genes whose perturbation gives this phenotype (6):
- C09G4.4 (uncharacterized protein): (RNAi) WBPaper00025054
- cks-1 (Cyclin-dependent kinases regulatory subunit): (RNAi) WBPaper00025054
- cul-2 (Cullin-2): (RNAi) WBPaper00025054
- let-92 (Serine/threonine-protein phosphatase 2A catalytic subunit): (RNAi) WBPaper00025054
- npp-5 (Nuclear pore complex protein 5): (allele) WBPaper00040620
- paa-1 (putative serine/threonine-protein phosphatase PP2A regulatory subunit): (RNAi) WBPaper00025054
